cerebellar cortex formation
Homo sapiens, miEAA, miRPathDB GO Biological process mature

microRNAs (3):
hsa-miR-198 hsa-miR-101-3p hsa-miR-448
